REACTOME_REGULATION_OF_PD_L1_CD274_TRANSLATION
Homo sapiens, MSigDB 2026.2.Hs, Reactome pathways

Regulation of PD-L1(CD274) translation

Exact source: R-HSA-9909620

Members (14):
- TNRC6B (trinucleotide repeat containing adaptor 6B)
- CD274 (CD274 molecule)
- MOV10 (Mov10 RNA helicase)
- MIR200C (microRNA 200c)
- AGO4 (argonaute RISC component 4)
- TNRC6A (trinucleotide repeat containing adaptor 6A)
- TNRC6C (trinucleotide repeat containing adaptor 6C)
- MIR34B (microRNA 34b)
- MIR200B (microRNA 200b)
- AGO3 (argonaute RISC catalytic component 3)
- MIR34C (microRNA 34c)
- MIRLET7A1 (microRNA let-7a-1)
- AGO1 (argonaute RISC component 1)
- AGO2 (argonaute RISC catalytic component 2)
